Organism: Danio rerio
Source: Alliance of Genome Resources disease annotations
Evidence codes: IEA electronic annotation

Associated genes (1):
- creb3l1 (cAMP responsive element binding protein 3 like 1): implicated via orthology, IEA based on CREB3L1 (Hsa)

Disease: osteogenesis imperfecta type 16
An osteogenesis imperfecta that has material basis in contiguous gene deletion on chromosome 11p11.
Identifier: DOID:0110345
Synonyms: chromosome 11p11.2 deletion syndrome 91.3-KB; OI16; osteogenesis imperfecta type XVI
Parent terms: is a osteogenesis imperfecta
